Organism: Caenorhabditis elegans
Source: Alliance of Genome Resources curated wild-type expression

Genes expressed here (144):
- ins-39 (INSulin related): (Nematoda Life Stage, expression assay) PMID:38769103
- sru-30 (Serpentine Receptor, class U): (Nematoda Life Stage, in situ reporter) PMID:29293491
- ceh-9 (Homeobox protein ceh-9): (L4 larva Ce, in situ reporter) PMID:32814896; (Nematoda Life Stage, in situ reporter) PMID:33378642
- pdfr-1 (Calcitonin receptor-like protein 1): (Nematoda Life Stage, RNA in situ) PMID:30024377
- srab-8 (Serpentine Receptor, class AB (Class A-like)): (Nematoda Life Stage, in situ reporter) PMID:29293491
- unc-17 (Vesicular acetylcholine transporter unc-17): (Nematoda Life Stage, in situ reporter) PMID:26705699
- ins-1 (Insulin-like peptide INSL5): (Nematoda Life Stage, in situ reporter) PMID:35017611; (Nematoda Life Stage, in situ reporter) PMID:17079685; 2 more
- ssu-1 (Sulfotransferase ssu-1): (Nematoda Life Stage, in situ reporter) PMID:25769980; (Nematoda Life Stage, in situ reporter) PMID:16973616
- srx-14 (7TM GPCR serpentine receptor class x (Srx) domain-containing protein): (Nematoda Life Stage, in situ reporter) PMID:29293491
- ceh-41 (Homeobox domain-containing protein): (L4 larva Ce, in situ reporter) PMID:32814896
- ins-6 (putative insulin-like peptide beta-type 5): (Nematoda Life Stage, in situ reporter) PMID:21343369; (Nematoda Life Stage, in situ reporter) PMID:37975568
- sru-48 (Serpentine Receptor, class T): (Nematoda Life Stage, in situ reporter) PMID:29293491
- memo-1 (Protein MEMO1;Protein memo-1 homolog): (L4 larva Ce, in situ reporter) PMID:28085666
- wrk-1 (Ig-like domain-containing protein): (Nematoda Life Stage, in situ reporter) PMID:19341471
- pnc-1 (nicotinamidase): (Nematoda Life Stage, in situ reporter) PMID:24753121
- gon-1 (A disintegrin and metalloproteinase with thrombospondin motifs gon-1;Peptidase M12B domain-containing protein): (Nematoda Life Stage, in situ reporter) PMID:26218657
- tub-1 (Tubby protein homolog 1): (Nematoda Life Stage, in situ reporter) PMID:16054097
- srx-44 (7TM GPCR serpentine receptor class x (Srx) domain-containing protein): (Nematoda Life Stage, in situ reporter) PMID:29293491
- ceh-39 (Homeobox protein ceh-39): (L4 larva Ce, in situ reporter) PMID:32814896
- osm-6 (Intraflagellar transport protein 52 C-terminal domain-containing protein): (Nematoda Life Stage, in situ reporter) PMID:9475731
- srv-12 (G_PROTEIN_RECEP_F1_2 domain-containing protein): (Nematoda Life Stage, in situ reporter) PMID:29293491
- dpy-14 (Nematode cuticle collagen N-terminal domain-containing protein): (Nematoda Life Stage, in situ reporter) PMID:16496175
- srh-100 (Serpentine Receptor, class H): (Nematoda Life Stage, in situ reporter) PMID:29293491
- srv-21 (G-protein coupled receptors family 1 profile domain-containing protein): (Nematoda Life Stage, in situ reporter) PMID:29293491
- srh-127 (Serpentine Receptor, class H): (Nematoda Life Stage, in situ reporter) PMID:29293491
- sre-43 (Serpentine Receptor, class E (Epsilon)): (Nematoda Life Stage, in situ reporter) PMID:29293491
- sri-26 (Serpentine Receptor, class I): (Nematoda Life Stage, in situ reporter) PMID:29293491
- ins-9 (INSulin related): (Nematoda Life Stage, in situ reporter) PMID:11274053
- arrd-17 (Arrestin domain-containing protein 17): (Nematoda Life Stage, in situ reporter) PMID:22300764
- srh-10 (Serpentine Receptor, class H): (Nematoda Life Stage, in situ reporter) PMID:24782565
- EGAP5.1 (Neuropeptide-Like Protein): (Nematoda Life Stage, in situ reporter) PMID:19875417
- selt-1.1 (Thioredoxin reductase-like selenoprotein T homolog selt-1.1): (all stages Ce, in situ reporter) PMID:28347729
- npr-15 (Neuropeptide receptor 15): (Nematoda Life Stage, in situ reporter) PMID:22124329
- srz-24 (Serpentine Receptor, class Z): (Nematoda Life Stage, in situ reporter) PMID:29293491
- cank-26 (Cilia- and flagella-associated protein 157): (Nematoda Life Stage, in situ reporter) PMID:15693946
- efn-2 (Ephrin RBD domain-containing protein): (Nematoda Life Stage, in situ reporter) PMID:23979582
- ceh-43 (Homeobox domain-containing protein;Homeobox protein ceh-43): (L4 larva Ce, in situ reporter) PMID:32814896
- osm-3 (Osmotic avoidance abnormal protein 3): (Nematoda Life Stage, in situ reporter) PMID:7714894
- tax-2 (Cyclic nucleotide-binding domain-containing protein): (Nematoda Life Stage, in situ reporter) PMID:8893026
- gpa-1 (Guanine nucleotide-binding protein alpha-1 subunit): (Nematoda Life Stage, in situ reporter) PMID:33378642; (Nematoda Life Stage, in situ reporter) PMID:10192394
- ift-81 (Intraflagellar transport protein 81 homolog): (Nematoda Life Stage, in situ reporter) PMID:17535250
- ins-3 (putative insulin-like peptide beta-type 3): (Nematoda Life Stage, in situ reporter) PMID:25128585; (Nematoda Life Stage, in situ reporter) PMID:19875417
- daf-28 (uncharacterized protein): (Nematoda Life Stage, in situ reporter) PMID:12654727; (Nematoda Life Stage, in situ reporter) PMID:25128585; 1 more
- sptf-1 (Specificity protein transcription factor 1): (Nematoda Life Stage, in situ reporter) PMID:25769980
- sru-12 (Serpentine Receptor, class U): (Nematoda Life Stage, in situ reporter) PMID:29293491
- peli-1 (Protein pellino): (Nematoda Life Stage, in situ reporter) PMID:21908398
- srg-31 (Serpentine receptor class gamma-31): (Nematoda Life Stage, in situ reporter) PMID:29293491
- sra-13 (Serpentine receptor class alpha-13): (Nematoda Life Stage, in situ reporter) PMID:29293491
- ceh-88 (Homeobox domain-containing protein): (L4 larva Ce, in situ reporter) PMID:32814896
- tbb-4 (Tubulin beta-4 chain): (Nematoda Life Stage, in situ reporter) PMID:20421600
- clhm-1 (Calcium homeostasis modulator protein): (Nematoda Life Stage, in situ reporter) PMID:23884934
- srb-17 (Serpentine receptor class beta-17): (Nematoda Life Stage, in situ reporter) PMID:29293491
- sre-1 (Serpentine receptor class epsilon-1): (Nematoda Life Stage, in situ reporter) PMID:7585938
- unc-103 (Cyclic nucleotide-binding domain-containing protein;Potassium voltage-gated channel unc-103): (Nematoda Life Stage, in situ reporter) PMID:12684455
- amx-1 (Lysine-specific histone demethylase 1B homolog): (Nematoda Life Stage, in situ reporter) PMID:28108553
- srh-56 (Serpentine Receptor, class H): (Nematoda Life Stage, in situ reporter) PMID:32315298
- ceh-48 (One cut domain family member): (L4 larva Ce, in situ reporter) PMID:32814896
- ceh-44 (Homeobox protein cut-like ceh-44): (L4 larva Ce, expression assay) PMID:32814896
- nphp-4 (uncharacterized protein): (Nematoda Life Stage, in situ reporter) PMID:15693946
- add-1 (Adducin-related protein 1;Class II aldolase/adducin N-terminal domain-containing protein): (Nematoda Life Stage, in situ reporter) PMID:22307086
- str-102 (Serpentine receptor class r-10): (Nematoda Life Stage, in situ reporter) PMID:29293491
- kin-29 (Serine/threonine-protein kinase kin-29): (Nematoda Life Stage, in situ reporter) PMID:11832225
- sra-12 (Serpentine receptor class alpha-12): (Nematoda Life Stage, in situ reporter) PMID:33378642
- C33A12.4 (TFIP11): (Nematoda Life Stage, in situ reporter) PMID:15693946
- lin-41 (Protein lin-41): (Nematoda Life Stage, expression assay) PMID:35622497
- ceh-21 (Homeobox protein ceh-21): (L4 larva Ce, in situ reporter) PMID:32814896
- srh-201 (Serpentine Receptor, class H): (Nematoda Life Stage, in situ reporter) PMID:29293491
- nphp-1 (Nephrocystin-1-like protein): (Nematoda Life Stage, in situ reporter) PMID:15693946
- srh-62 (Serpentine Receptor, class H): (Nematoda Life Stage, in situ reporter) PMID:29293491
- gcy-27 (Receptor-type guanylate cyclase gcy-27): (Nematoda Life Stage, in situ reporter) PMID:33378642; (Nematoda Life Stage, in situ reporter) PMID:16547101
- gpa-14 (Guanine nucleotide-binding protein alpha-14 subunit): (Nematoda Life Stage, in situ reporter) PMID:10192394
- mks-5 (Protein fantom): (Nematoda Life Stage, in situ reporter) PMID:21689635
- ins-4 (putative insulin-like peptide beta-type 1): (Nematoda Life Stage, in situ reporter) PMID:23665919; (Nematoda Life Stage, in situ reporter) PMID:25128585; 1 more
- ceh-74 (Homeobox domain-containing protein): (L4 larva Ce, in situ reporter) PMID:32814896
- ins-32 (INSulin related): (Nematoda Life Stage, in situ reporter) PMID:19875417
- rgs-3 (RGS domain-containing protein;Regulator of G-protein signaling rgs-3): (Nematoda Life Stage, in situ reporter) PMID:17196529
- nhr-67 (Nuclear hormone receptor family member nhr-67): (Nematoda Life Stage, in situ reporter) PMID:19641012
- dyf-3 (Clusterin-associated protein 1 homolog): (Nematoda Life Stage, in situ reporter) PMID:15713455
- cho-1 (High-affinity choline transporter 1): (Nematoda Life Stage, in situ reporter) PMID:26705699
- sra-39 (Serpentine receptor class alpha-39): (Nematoda Life Stage, in situ reporter) PMID:15618405
- clc-6 (Clc-like protein): (Nematoda Life Stage, in situ reporter) PMID:15693946
- osm-9 (Ion transport domain-containing protein): (Nematoda Life Stage, in situ reporter) PMID:9334401
- gpa-9 (Guanine nucleotide-binding protein alpha-9 subunit): (Nematoda Life Stage, in situ reporter) PMID:10192394
- srv-5 (Serpentine receptor class gamma): (Nematoda Life Stage, in situ reporter) PMID:29293491
- ttx-7 (Inositol monophosphatase ttx-7): (Nematoda Life Stage, in situ reporter) PMID:17158747
- age-1 (Phosphatidylinositol 3-kinase age-1): (Nematoda Life Stage, in situ reporter) PMID:22701676
- nlp-3 (Neuropeptide-Like Protein): (Nematoda Life Stage, in situ reporter) PMID:30677018; (Nematoda Life Stage, in situ reporter) PMID:11717458
- ceh-58 (Homeobox domain-containing protein): (L4 larva Ce, expression assay) PMID:32814896
- trx-1 (Thioredoxin-1): (Nematoda Life Stage, in situ reporter) PMID:25769980; (Nematoda Life Stage, in situ reporter) PMID:16387300; 1 more
- srbc-7 (Serpentine Receptor, class BC (Class B-like)): (Nematoda Life Stage, in situ reporter) PMID:29293491
- srh-11 (Serpentine Receptor, class H): (Nematoda Life Stage, in situ reporter) PMID:29293491
- srg-14 (Serpentine receptor class gamma-14): (Nematoda Life Stage, in situ reporter) PMID:29293491
- gpa-10 (Guanine nucleotide-binding protein alpha-10 subunit): (Nematoda Life Stage, in situ reporter) PMID:10192394
- ceh-100 (Homeobox domain-containing protein): (L4 larva Ce, expression assay) PMID:32814896
- tax-4 (Cyclic nucleotide-gated channel): (Nematoda Life Stage, in situ reporter) PMID:8893027
- srab-20 (Serpentine Receptor, class AB (Class A-like)): (Nematoda Life Stage, in situ reporter) PMID:33378642
- ceh-30 (Homeobox protein ceh-30): (L4 larva Ce, in situ reporter) PMID:32814896
- gpc-1 (Guanine nucleotide-binding protein subunit gamma): (Nematoda Life Stage, in situ reporter) PMID:33378642; (Nematoda Life Stage, in situ reporter) PMID:11867526
- ceh-79 (Homeobox domain-containing protein): (L4 larva Ce, in situ reporter) PMID:32814896
- flp-21 (GLGPRPLRF-amide): (Nematoda Life Stage, in situ reporter) PMID:28143932; (Nematoda Life Stage, in situ reporter) PMID:19349961
- maph-9 (Protein maph-9): (Nematoda Life Stage, in situ reporter) PMID:15693946
- nssp-62 (Neuropeptide-Like Protein): (Nematoda Life Stage, in situ reporter) PMID:19875417
- ceh-57 (Homeobox domain-containing protein): (L4 larva Ce, in situ reporter) PMID:32814896
- srab-13 (Serpentine Receptor, class AB (Class A-like)): (Nematoda Life Stage, in situ reporter) PMID:29293491
- sra-14 (G protein-coupled receptor): (Nematoda Life Stage, in situ reporter) PMID:29293491
- daf-25 (Dauer abnormal formation protein 25): (Nematoda Life Stage, in situ reporter) PMID:21124868
- ncam-1 (NCAM (neural cell adhesion molecule) homolog): (Nematoda Life Stage, in situ reporter) PMID:19341471
- C39D10.5 ('chromo' domain containing protein): (Nematoda Life Stage, in situ reporter) PMID:19875417
- arr-1 (Beta-arrestin arr-1): (Nematoda Life Stage, in situ reporter) PMID:15878875
- daf-7 (Dauer larva development regulatory growth factor daf-7): (Nematoda Life Stage, in situ reporter) PMID:28107363; (adult male Ce, RNA in situ) PMID:28117661
- K07C11.10 (BBSome-interacting protein 1): (Nematoda Life Stage, in situ reporter) PMID:15693946
- srm-1 (Serpentine Receptor, class M): (Nematoda Life Stage, in situ reporter) PMID:29293491
- tbx-2 (T-box protein 2): (Nematoda Life Stage, immunohistochemistry) PMID:14750151
- egl-43 (Zinc finger protein egl-43): (Nematoda Life Stage, immunohistochemistry) PMID:10049362
- dyf-2 (WD repeat-containing protein dyf-2): (Nematoda Life Stage, in situ reporter) PMID:16957054
- lin-29 (C2H2-type domain-containing protein;Zinc finger transcription factor lin-29): (adult Ce, expression assay) PMID:30599092; (L4 larva Ce, expression assay) PMID:30599092
- ceh-38 (Homeobox protein ceh-38;One cut domain family member): (L4 larva Ce, in situ reporter) PMID:32814896
- npr-5 (G-protein coupled receptors family 1 profile domain-containing protein): (Nematoda Life Stage, in situ reporter) PMID:19356718
- odr-8 (Ufm1-specific protease): (Nematoda Life Stage, in situ reporter) PMID:24603482
- srj-4 (Serpentine Receptor, class J): (Nematoda Life Stage, in situ reporter) PMID:29293491
- zfh-2 (Zinc Finger and Homeobox;Zinc finger homeobox protein 4;Zinc finger protein): (L4 larva Ce, expression assay) PMID:32814896
- ceh-82 (Homeobox domain-containing protein): (L4 larva Ce, in situ reporter) PMID:32814896
- cog-1 (Homeobox domain-containing protein): (L4 larva Ce, in situ reporter) PMID:32814896; (Nematoda Life Stage, in situ reporter) PMID:12482710
- mapk-15 (Mitogen-activated protein kinase 15): (Nematoda Life Stage, in situ reporter) PMID:28745435
- arrd-4 (Arrestin C-terminal-like domain-containing protein): (Nematoda Life Stage, in situ reporter) PMID:33378642; (Nematoda Life Stage, in situ reporter) PMID:15693946
- srm-6 (G_PROTEIN_RECEP_F1_2 domain-containing protein;Serpentine Receptor, class M): (Nematoda Life Stage, in situ reporter) PMID:29293491
- srh-28 (Serpentine Receptor, class H): (Nematoda Life Stage, in situ reporter) PMID:29293491
- Y55D5A.1 (Mediator complex subunit 8): (Nematoda Life Stage, in situ reporter) PMID:15693946
- srt-20 (Serpentine Receptor, class T): (Nematoda Life Stage, in situ reporter) PMID:29293491
- nsy-7 (Transcription factor nsy-7): (L4 larva Ce, in situ reporter) PMID:32814896
- ceh-13 (Homeobox protein ceh-13): (Nematoda Life Stage, in situ reporter) PMID:23305862
- odr-4 (Odorant response abnormal protein 4): (Nematoda Life Stage, in situ reporter) PMID:9590179; (Nematoda Life Stage, in situ reporter) PMID:24603482
- srm-2 (Serpentine Receptor, class T): (Nematoda Life Stage, in situ reporter) PMID:29293491
- dyf-11 (TRAF3-interacting protein 1): (Nematoda Life Stage, in situ reporter) PMID:15693946
- ceh-89 (Homeodomain-only protein): (L4 larva Ce, expression assay) PMID:32814896
- daf-11 (Receptor-type guanylate cyclase daf-11;guanylate cyclase): (Nematoda Life Stage, in situ reporter) PMID:32193370; (Nematoda Life Stage, in situ reporter) PMID:10790386
- jbts-14 (Transmembrane protein 237 homolog): (Nematoda Life Stage, in situ reporter) PMID:15693946
- gpa-3 (Guanine nucleotide-binding protein alpha-3 subunit): (Nematoda Life Stage, in situ reporter) PMID:33378642; (Nematoda Life Stage, in situ reporter) PMID:9055081
- lgc-41 (Ligand-Gated ion Channel): (Nematoda Life Stage, in situ reporter) PMID:36413500
- che-3 (Cytoplasmic dynein 2 heavy chain 1): (Nematoda Life Stage, in situ reporter) PMID:10790327
- gcy-12 (Receptor-type guanylate cyclase gcy-12): (Nematoda Life Stage, in situ reporter) PMID:26434723
- srab-9 (Serpentine Receptor, class AB (Class A-like)): (Nematoda Life Stage, in situ reporter) PMID:29293491
- R102.2 (DUF4440 domain-containing protein): (Nematoda Life Stage, in situ reporter) PMID:15693946
- cng-2 (Cyclic nucleotide-binding domain-containing protein): (Nematoda Life Stage, in situ reporter) PMID:23886944

Structure: ASJL
one member of Amphid neurons, single ciliated endings, probably chemo-sensory; project into ring via commissure from ventral ganglion, make diverse synaptic connections in ring neuropil
Identifier: WBbt:0003886
Parent terms: is a lateral ganglion left neuron; is a ASJ; is a head neuron; is a embryonic cell; part of amphid left sensillum
